microRNA set: gamma-glutamyl carboxylase activity (GO:0008488)
Species: Homo sapiens
Database: miEAA, GO Annotations indirect mature

microRNAs (133):
hsa-miR-1228-3p hsa-miR-122b-3p hsa-miR-1247-3p hsa-miR-1273h-5p hsa-miR-129-1-3p hsa-miR-129-2-3p hsa-miR-145-3p hsa-miR-149-3p hsa-miR-1827 hsa-miR-1910-3p hsa-miR-193b-5p hsa-miR-19a-5p hsa-miR-19b-1-5p hsa-miR-19b-2-5p hsa-miR-21-3p hsa-miR-24-3p hsa-miR-2467-3p hsa-miR-25-3p hsa-miR-302b-5p hsa-miR-302c-5p hsa-miR-302d-5p hsa-miR-30b-3p hsa-miR-30c-1-3p hsa-miR-30c-2-3p hsa-miR-3122
hsa-miR-3123 hsa-miR-3149 hsa-miR-3154 hsa-miR-3160-3p hsa-miR-3165 hsa-miR-3179 hsa-miR-3190-3p hsa-miR-3190-5p hsa-miR-32-5p hsa-miR-342-3p hsa-miR-3612 hsa-miR-3613-3p hsa-miR-3621 hsa-miR-363-3p hsa-miR-3664-3p hsa-miR-3665 hsa-miR-367-3p hsa-miR-3689a-3p hsa-miR-3689b-3p hsa-miR-3689c hsa-miR-3689d hsa-miR-3714 hsa-miR-376b-5p hsa-miR-376c-5p hsa-miR-377-5p
hsa-miR-383-3p hsa-miR-3913-5p hsa-miR-3925-5p hsa-miR-3926 hsa-miR-3936 hsa-miR-3974 hsa-miR-3975 hsa-miR-411-5p hsa-miR-4257 hsa-miR-4284 hsa-miR-4325 hsa-miR-4327 hsa-miR-4433a-3p hsa-miR-450a-1-3p hsa-miR-4537 hsa-miR-455-3p hsa-miR-4633-3p hsa-miR-4659a-5p hsa-miR-4659b-5p hsa-miR-4695-5p hsa-miR-4722-5p hsa-miR-4728-5p hsa-miR-4736 hsa-miR-4768-3p hsa-miR-4775
hsa-miR-4776-3p hsa-miR-4786-5p hsa-miR-505-3p hsa-miR-510-5p hsa-miR-512-5p hsa-miR-548ae-3p hsa-miR-548ah-3p hsa-miR-548aj-3p hsa-miR-548am-3p hsa-miR-548aq-3p hsa-miR-548j-3p hsa-miR-548s hsa-miR-548x-3p hsa-miR-558 hsa-miR-5582-3p hsa-miR-5590-5p hsa-miR-564 hsa-miR-580-3p hsa-miR-590-3p hsa-miR-6077 hsa-miR-6086 hsa-miR-6089 hsa-miR-6134 hsa-miR-6499-3p hsa-miR-650
hsa-miR-6500-5p hsa-miR-6511a-5p hsa-miR-6513-5p hsa-miR-6516-5p hsa-miR-652-3p hsa-miR-665 hsa-miR-6770-5p hsa-miR-6771-3p hsa-miR-6779-5p hsa-miR-6780a-5p hsa-miR-6785-5p hsa-miR-6788-5p hsa-miR-6789-3p hsa-miR-6799-5p hsa-miR-6808-5p hsa-miR-6832-5p hsa-miR-6840-3p hsa-miR-6849-3p hsa-miR-6851-5p hsa-miR-6874-5p hsa-miR-6880-5p hsa-miR-6883-5p hsa-miR-6893-5p hsa-miR-7-5p hsa-miR-7106-5p
hsa-miR-769-5p hsa-miR-7703 hsa-miR-7977 hsa-miR-8055 hsa-miR-887-5p hsa-miR-92a-3p hsa-miR-92b-3p hsa-miR-940
